Organism: Drosophila melanogaster
Source: Gene Ontology annotations
Aspect: molecular function
Evidence codes: IBA biological aspect of ancestor; IEA electronic annotation

Genes annotated directly (1):
- pn (prune): enables, IEA; IBA

GO term: exopolyphosphatase activity
Catalysis of the reaction: polyphosphate(n) + H2O = polyphosphate(n-1) + phosphate.
Identifier: GO:0004309
Parent terms: is a pyrophosphatase activity
